Organism: Sus scrofa
Source: Gene Ontology annotations
Aspect: molecular function
Evidence codes: IEA electronic annotation

Genes annotated directly (1):
- NMUR2: enables, IEA

GO term: neuromedin U binding
Interacting selectively and non-covalently and stoichiometrically with neuromedin U, a hypothalamic peptide involved in energy homeostasis and stress responses.
Identifier: GO:0042924
Synonyms: NMU binding
Parent terms: is a neuropeptide binding
